Organism: Homo sapiens
Source: Harmonizome dataset COMPARTMENTS Curated Protein Localization Evidence Scores
Set type: cellular component
Association: protein-cellular component associations by integrating evidence from manual literature curation
Measurement: association by literature curation

Genes (89):
VPS16, ATP9A, NDRG1, RNF11, ATP11A, ATP11B, VIPAS39, EHD1, EHD2, EHD3, EHD4, ATG9A, RAB14, RAB13, RAB10, UNC13D, MICALL1, RAB11A, ARF6, AP1G1, SCAMP1, SCAMP2, SCAMP5, TNIK, PACSIN2,
USP6, SLC11A2, SLC9A9, SLC9A7, SLC9A6, RABEP1, CLIP3, RAB11FIP4, RAB11FIP2, RAB11FIP3, RAP2A, RAP2B, DENND6A, PHETA2, PHETA1, TBC1D14, AVL9, RAB8A, RAB8B, GPER1, ACKR1, LMTK2, ZFYVE27, ARFGEF2, OPTN,
HFE, TF, VAMP3, ITGB1, SGK3, NISCH, TFRC, WASHC1, WASH4P, RAB11FIP5, WASH6P, RAB11B, REP15, RAB4B, RAB17, LAMP5, RAB12, MLC1, OR2A4, MICALL2, LDLRAP1, GPR161, RAP2C, SORL1, ABCG1,
TNF, BLOC1S2, PANK1, VAMP8, ZDHHC2, UTS2R, AQP2, LMTK1, GRIP1, SLC31A1, SLC31A2, SH3TC2, ST8SIA2, EEA1

Set: recycling endosome
Organelle consisting of networks of 60nm tubules organized around the microtubule organizing centre in some cell types. They transport molecules (e.g., receptors, transporters, lipids) derived from endosomes, the Golgi apparatus, or the cytoplasm to the plasma membrane. Transported molecules may be recycled for reuse, or may be newly synthesized. (Gene Ontology, GO_0055037)
